# partial lipodystrophy

Organism: Homo sapiens
Source: Rat Genome Database disease ontology annotations
Evidence codes: EXP inferred from experiment; IAGP association of genotype and phenotype

A lipodystrophy that is characterized by partial loss of adipose tissue.

Genes annotated directly (1):
- LMNB2 (lamin B2): EXP from CTD; IAGP from ClinVar; IAGP from OMIM; 3 more

Further genes annotated to more specific terms (11):
- ADRA2A (adrenoceptor alpha 2A)
- AKT2 (AKT serine/threonine kinase 2)
- CAV1 (caveolin 1)
- CIDEC (cell death inducing DFFA like effector c)
- LIPE (lipase E, hormone sensitive type)
- LMNA (lamin A/C)
- NOTCH3 (notch receptor 3)
- PLAAT3 (phospholipase A and acyltransferase 3)
- PLIN1 (perilipin 1)
- PPARG (peroxisome proliferator activated receptor gamma)
- ZMPSTE24 (zinc metallopeptidase STE24)

Identifier: DOID:0080299
Synonyms: APLD; Barraquer-Simons Syndrome; Lipodystrophy, Cephalothoracic Type; partial lipodystrophy, acquired; progressive partial lipodystrophy
Parent terms: is a lipodystrophy
Child terms with annotated genes: familial partial lipodystrophy (11)
